# LS513

Organism: Homo sapiens
Source: Harmonizome dataset CCLE Cell Line Gene Expression Profiles
Set type: cell line
Association: gene-cell line associations by differential expression of gene across cell lines
Measurement: gene expression by microarray

disease: colorectal carcinoma (Cell Line Ontology, CLO_0007407)

High expression (492):
IL33, CCDC185, PDHA2, PATE1, KSR1, IFT88, FSHR, KCNA10, LOC100506790, WWC2-AS2, ZNF485, KLK1, LILRB3, GJD2, SPINK4, CYLC1, ART1, CIMIP6, TEX13A, OR2F2, SPATA31F2P, HNRNPA1, TSC22D1, CYP2J2, MYBPC3,
IL21, LEP, RSPH1, C9orf152, ANKRD60, KIZ, DEFB119, LOC100506558, LOC730102, CLYBL, SLC12A2, MLEC, TAC4, GPA33, SLC5A1, IQCF6, TSPAN8, SRP9, VPS13A, LOC100506999, SERPINA2, KIF9, C5orf63, MRPL50, LOC729506,
PCCA, CCDC27, OR4D1, MICU2, SCNN1A, FUT5, GARIN4, DENND4C, TRIML1, DEFB125, TSPO2, CYP2A6, DEFA6, LOC100507384, HAO2, GCC2, MADCAM1, GTF2F2, ANKRD10, NXF5, TEX35, VSX1, ZFP62, LILRA4, C6orf118,
CAPN8, DEFA5, CDH17, C10orf53, FSAF1, ARL10, CDX1, LINC00314, WWTR1-AS1, XAGE3, VWA3A, KDM3B, CCDC196, TTF2, GNPAT, CFAP97, FUBP3, OR2F1, LOC100505782, AKAP11, MYADML2, UFM1, CMA1, MIPEP, KLLN,
DHRS7C, WNT8A, TNP1, RPS6, ZNF117, PZP, LOC253573, KCNV1, PDX1, SPATA12, IMPG1, CCL13, C7orf33, OR2B2, IL20RA, IGFL2, CMTR2, STX19, SMCR5, ACSM1, C4orf17, LMOD2, CARMIL3, DSPP, TRAF5,
CCL21, RPS27L, USP43, GGT6, LRP4, RBMY3AP, CLNK, CCL24, TMC1, CD5L, TPT1, TEKT1, LOC340107, PRB1, ATP10B, KLK3, TSPEAR-AS2, LRRC37A5P, UBLCP1, TAAR3P, ZNF843, LOC100507560, CELA3A, KRTAP10-11, LOC100507419,
NOX1, FAM169A, MYO5B, LOC221122, KRTAP19-3, SLC28A3, PRR9, ENPP7, GLCE, DIO3OS, GUCA2A, MUC2, MYORG, HTR6, NOSTRIN, ACP4, CSN1S2AP, GOT1L1, CELA3B, STXBP3, ADRA2A, SEMG2, INS, LRRC66, FCGBP,
BCL2L14, IL36B, TFF3, ADIG, CCDC70, CEACAM8, LY75, CCL27, RAPSN, GSKIP, AK3, C3P1, CYP3A5, GALNT9, FASLG, SACK1H, FCN2, TAS2R5, SNORD8, RUBCNL, ACSL6, TPRN, SLC25A47, FSHB, TGM6,
APOBEC1, SLC37A1, KLHL31, TDRD6, LOC100652768, TSPEAR, LOC100288123, CRAT, KIR2DS4, MTIF3, POU3F4, HSD3B1, ZC3H13, HTR1E, CCDC170, APRG1, SKP1, HPR, CFAP52, RS1, CFAP263, DPEP1, LINC00410, TTC16, LOC644135,
B3GAT1-DT, LRATD1, ZDHHC20, PTRH1, PSORS1C1, IQCF4P, GPR37L1, GNE, WFDC9, F13B, SLFNL1, VPS36, CAAP1, PCDHA2, TIGD4, LOC100507630, TRABD2A, TM2D3, MANSC1, GRTP1, LBR, EXD3, PALD1, RNF170, LILRP2,
DNAH10, APOL5, ABHD13, A1BG-AS1, DEFB118, KRT19P2, RAD50, KLF17, CMTM6, GPR15LG, RRP15, CLDND2, LYRM1, WASHC3, TEX101, COX4I2, SLC17A4, CACNG2, CTSE, PPY, HRH2, LYPD4, NUBPL, HIBCH, CYP4F12,
SUCLA2, LGALS4, TTC23L, SAMD5, NCR1, BRCA2, LMTK1, SOFU1, GREP1, MAS1L, MPHOSPH8, MORN1, CRYL1, OR1F1, SEMG1, TMEM196, LOC100289230, LOC100288152, TRIM10, LOC284798, RIPK3, TMEM51-AS1, KLHL9, DNM1P46, PPBPP2,
SPAG8, AOAH, PCDHGB6, LOC100128554, KRT20, SPEF2, RETNLB, NDUFA5, FGF3, SPATA6L, GLP1R, TEKTL1, GPALPP1, CDX4, CACNA1S, MYH7B, LKAAEAR1, FGF20, REG4, C1orf210, LOC100130452, LRRCC1, AKAP4, CLOCK, TRAV5,
NPNT, SEC16B, OLFM4, RBP5, MYRF-AS1, DKK4, CSHL1, PHGR1, LOC100507140, CD300LG, ERN2, SDHAF3, MTRES1, CYP4F8, CD300LD-AS1, ZNF850, XGY2, CUL4A, PERP, CDR1, RAX2, LOC100506236, PATJ, PRB4, SPATA16,
TTC12, APCS, KRT12, SLC16A11, RCBTB1, FGD2, FAXDC2, BASP1-AS1, FSCB, SHROOM1, CEMIP2, PRND, LOC284661, MYH11, MATN1, DPEP3, MED4, CACNG3, TSGA10, CLRN3, CHCT1, ATP1B1, LINC00482, BCL2L15, LINC00184,
ZNF69, LOC286114, ZNF563, C14orf180, DNAH6, PPARA, LOC388780, SRCIN1, SERINC5, TPPP2, CYCS, KLK15, SNORA74A, TRAV9-2, FATE1, IGSF22, KCNQ1DN, LOC100506679, LYZ, FAM238C, LILRB5, SCT, KIF19, BIK, CYP46A1,
ZCCHC10, SPRR1A, SLC16A8, CCR8, PPIL6, SLAMF8, VWA8, CBLIF, MAGI1-IT1, FOXK1, ELOVL7, C9orf85, IFT74, HOXA13, RBBP8NL, CEACAM3, ALG5, SLURP1, HUNK, RASSF3, SERPINA7, DELEC1, PHKA1-AS1, IGF2-AS, VIPR1,
GTF3A, ZFY-AS1, LIPF, TSC22D1-AS1, SFT2D3, ZNF625, TMEM252, IGLV3-1, C1QTNF7, TMEM225, ANKUB1, SOX9, CXCL9, TP53TG5, DEGS2, SLC34A3, AK1, CHIA, KLK10, KLK12, DEPDC1B, SPATA31D1, UCP1, IL25, ATP7B,
ABCB1, LOC1720, PNLIPRP2, VILL, TSGA13, CYB5B, NDFIP2, CANT1, CPO, BPIFA2, RPL5, PROX1-AS1, SCN2B, TJP2, DUSP18, LCOR, RNASE2CP, F11, HCN1, SH3BGRL2, LRCH1, SECISBP2, ZNRF3, DPYS, CLEC4C,
PCDH11X, MAT2B, IGSF11-AS1, SCGB3A1, DCPH1, ABHD2, FAIM2, SLC5A10, RNF128, ABCC11, TM4SF20, SELE, NFATC2, PAGE4, MED7, GLB1L2, NAA30

Low expression (357):
DDIT3, PIP4K2B, MNAT1, ASXL1, TAOK2, DZIP3, LMAN2L, SCPEP1, RNF181, RING1, MAMDC2, HOXD11, AKAP8L, BAD, KCTD2, MKS1, ZFAND3, G6PD, SIRT2, RELT, SENP5, IFT46, ILRUN, ERCC3, DRAP1,
ACTR1A, GPSM1, NIF3L1, BCKDK, SOAT1, PPP5C, OAZ2, ZNF747, MRPL28, AARS1, MIR1915HG, CTNNBL1, MTNAP1, HSF1, OCEL1, METTL22, PIN1, PBX2, CAPN6, ASCC1, PPT2, PDRG1, PLEKHM2, PRPS1, USP34,
PAF1, UROD, FKRP, SIN3B, CFL2, ZNF274, TUBB, NMT1, DCTN2, SUPT7L, IPO13, TBCB, ERCC1, DMAP1, CMTR1, RTL8C, IL36R, STIP1, PTPN1, MED9, POLR2C, STAC, CLK3, PRPF6, PSKH1,
MAP7D1, CSNK1D, AP2M1, ZSCAN26, TMEM160, DHX16, ANKRD30BL, PATL1, NRBP1, GRAMD1A, LIN7B, PCYT1A, AP1M1, NCDN, TRPC4AP, TSR2, SLC15A4, SAP30BP, PMM1, ZNF304, MAP2K2, OGFRL1, EDC3, MBTPS1, LDB1,
PTOV1, GTF3C1, COPB2, TFPT, CENPT, JMJD6, CYB5R3, GPKOW, NUMBL, SEC14L1, PEAR1, ACOT13, ARL2BP, PRKACA, AP2B1, ITCH, TBC1D25, RFNG, DYNLRB1, SART1, ZMAT5, GGT7, RNF25, ATP6AP1, FLOT1,
ZNF586, LOC643085, EMD, ZNF544, MARS1, SMG8, SEPTIN2, ARFRP1, HM13, TVP23C, NDST1, PORCN, AGA, DNMT3B, SPINDOC, FXR1, ALKBH4, ATF2, CLCA3P, ULK1, SAMD4B, PRRT3, SLC4A1AP, GTF2H4, PRPF3,
XPO6, CTRL, FKBP8, TINF2, CHST9, SYMPK, ATG13, GRB2, CFP, PSAP, RNF26, GPS1, PAX7, BYSL, SETD5, LEMD2, TFE3, RBPMS2, TMEM237, ACSF3, CNP, ASAP1, HIF3A, LOC100505710, TLK2,
CYP11B2, CYREN, TUBG2, IFT52, USP11, CEP250, PIK3R2, LGALS2, DYNLL2, MEGF8, PLBD2, PLD3, TRAPPC3, DNAJB2, MPHOSPH9, TUBG1, MYH7, ZNF559, SUPT6H, CTF1, ANKS3, UBXN7, DYNC1H1, GLB1L, EIF2B1,
CLIC4, PSMA6, TERF2IP, TTC31, LOC100507634, BBX, ICAM4, UBA1, SARNP, ROMO1, NCKAP5L, ZNF428, SCYL1, CIDEA, C2orf42, SZRD1, DPF2, CKAP5, HAPLN3, UBL4A, GYS1, MED24, RPS6KB2, B9D2, ZSWIM3,
CLDN11, VLDLR, LOC374443, EXOC7, GNAS, ELMO2, JCHAIN, ZNF75A, TWF2, PSMD3, ZNF689, ERGIC3, PCDHB6, GET4, MRGPRF, SAMHD1, NRBF2, ATF7IP, NFKBIA, BABAM1, ELP2, ZRANB1, U2AF1L4, GPX4, FAM185A,
EOLA2, TSC22D4, RALGAPB, PSMD2, RXRB, FXR2, TMEM151A, SEC22C, SKIC2, CWC25, KTI12, ZNF738, CHST12, POLDIP3, DCAF5, NFE2L1, SLC27A1, PANK4, SNX1, HP1BP3, NEXN-AS1, LRRC46, COQ10A, NDUFB3, GNAI2,
TRAFD1, FOXRED2, UBE2J2, SLC38A12, ANAPC5, SGTA, UVRAG, ST6GALNAC6, HMG20B, GTPBP2, SHARPIN, LONP1, SUMO1, ATXN2L, LRP1B, PCIF1, HSP90AB1, DDOST, HEATR6, CNOT9, DGUOK, USP13, KRT86, BCAS3, TMEM263,
HSPA13, SPAG17, MPI, ATXN7L3, LOC100379224, CGRRF1, CENPO, NID2, PRPF31, PDAP1, HDGFL2, ADAMTS10, RNF32-DT, MAGEC3, ZNF329, DDHD2, FYTTD1, PUDP, CCDC88A, GSG1, SNHG11, SMPD1, YIPF2, NFKBIL1, ENDOV,
IL34, MYBPC2, DDX23, FBLN5, ZGPAT, SLC66A1, ZMAT2, FEM1B, ABCC4, CSRNP2, SMG9, RAB1B, ATP6V1H, GOLGA7, MBD3, SENP2, CERS5, HK1, SNRNP70, PQBP1, ECI2, BRSK2, TRMT2A, CEP89, SPAG9,
DNASE2, TRAF2, TAB1, FUS, GPR62, DCTN1, BLTP3B
